Organism: Mus musculus
Source: Gene Ontology annotations
Aspect: biological process
Evidence codes: IBA biological aspect of ancestor; IDA direct assay; IEA electronic annotation; IMP mutant phenotype; ISO sequence orthology; ISS sequence or structural similarity

Genes annotated directly (11):
- Egr3 (early growth response 3): involved in, IEA; ISO
- Ext1 (exostosin glycosyltransferase 1): acts upstream of or within, IMP (part of ERK1 and ERK2 cascade) PMID:19850926; IMP PMID:21310272
- Ext2 (exostosin glycosyltransferase 2): acts upstream of or within, IMP PMID:21310272
- Dstyk (dual serine/threonine and tyrosine protein kinase): involved in, ISS; IBA; IEA; ISO
- Iqgap1 (IQ motif containing GTPase activating protein 1): involved in, IMP PMID:17563371
- Zfp36l1 (zinc finger protein 36, C3H type-like 1): involved in, IDA PMID:24733888
- Zfp36 (zinc finger protein 36): involved in, IDA PMID:24733888; ISS; IEA; ISO
- Hyal1 (hyaluronoglucosaminidase 1): involved in, IEA; ISO
- Nr4a1 (nuclear receptor subfamily 4, group A, member 1): involved in, IEA; ISO
- Zfp36l2 (zinc finger protein 36, C3H type-like 2): involved in, IDA PMID:24733888; ISS; IEA; ISO
- Tbx1 (T-box 1): involved in, IMP PMID:20807544

Genes annotated directly: involved in, IEA (10):
Col1a1, Lhx1, Ccl5, Star, Postn, Kdm5b, Cps1, Gclc, Ptpn1, Gclm

Genes annotated directly: involved in, ISO (4):
- Frs2
- Fgfr1
- Fgfr2
- Cd44 (CD44 antigen)

Genes annotated directly: involved in, ISS; IEA; ISO (4):
- Ndnf (neuron-derived neurotrophic factor)
- Itgb1bp1 (integrin beta 1 binding protein 1)
- Dll4 (delta like canonical Notch ligand 4)
- Hyal2 (hyaluronoglucosaminidase 2)

Further genes annotated to more specific terms (47):
Shcbp1, Fgf17, Tbx2, Cxcl13, Fat4, Fgf18, Chrd, Fgf7, Fgf2, Ccn2, Nog, Fgf15, Fgf6, Fgf4, Flrt2, Trim71, Fgf3, Grb2, Kl, Fgf16, Fgf22, Ift80, Fgf21, Cep57, Rab14,
Fgf8, Churc1, Fgf10, Klb, Enpp1, Fgf5, Frs3, Fgfr4, Fgf9, Ndst1, Fgf23, Ptpn11, Fgf1, Fgf20, Sos1, Flrt1, Crkl, Fgfrl1, Fgfr3, Rhod, Kif16b, Flrt3

GO term: cellular response to fibroblast growth factor stimulus
Any process that results in a change in state or activity of a cell (in terms of movement, secretion, enzyme production, gene expression, etc.) as a result of an fibroblast growth factor stimulus.
Identifier: GO:0044344
Synonyms: cellular response to FGF stimulus
Parent terms: is a cellular response to growth factor stimulus; is a response to fibroblast growth factor
Child terms with annotated genes: fibroblast growth factor receptor signaling pathway (51); cell chemotaxis to fibroblast growth factor (1)
